# CEBPA (CCAAT enhancer binding protein alpha)

Organism: Homo sapiens
Source: ChEA3 tissue library, innate immunity
Content: genes co-expressed with the factor in samples of this tissue

Co-expressed genes (300):
FHOD1, FAM78A, STK32C, PPM1M, NAGPA, DOK2, KIAA2013, CARD9, TTC7A, RNPEPL1, PHETA1, ZNF768, PWWP2B, ADAM15, EVL, PPM1F, KIAA0930, ANXA11, SSBP4, DOK1, RNF166, QPRT, MIR1199, UBAC1, FURIN,
POLD1, ITPK1, SUFU, PDXK, LIPA, AP2M1, TREM2, GSN, SLC27A3, CORO1B, FZD2, FFAR4, KCNK13, PALD1, XKR3, CAMK1, RXRA, FOXQ1, MAN1C1, SLC7A8, LRFN4, PPP1R7, NPR1, CERK, FNDC10,
SLC12A9, WDR81, MAP1S, VASH1, TMEM250, TSPAN15, P2RY11, AP1B1, ESRRA, SNAI3, TSC22D4, PGP, ESPNL, TRIM65, HPS1, NAGA, TM6SF1, ABHD17A, PLA2G15, GNAI2, RABL6, IER5L, RRP1B, SLC9A5, HR,
SH3TC1, RNH1, LYL1, PLCB2, TREML1, TAL1, RCBTB2, C1orf115, GPT, TMEM45B, SFXN3, SH3BP1, TMEM129, PLEKHO2, PCP2, KCNAB2, KCNK6, PRSS36, BTBD6, BRICD5, ROGDI, TMEM102, RGL2, GASK1A, AQP3,
TBC1D22A, MAPKAPK3, UAP1L1, APOBR, SSH3, FCER2, CMTM8, ARHGAP18, ITPRIPL1, GPX1, MAN2B1, PHOSPHO1, TWF2, GRAMD4, PPP1R16A, CD1A, GPD1L, APBB1IP, SORBS3, AIFM1, YPEL4, UBL4A, NMNAT3, TACSTD2, IL27RA,
ARPC1B, RFXAP, TMEM273, CDR2L, SLC8B1, CTNNAL1, LDHD, SPR, KCTD17, SNX8, C8orf58, REEP5, EEPD1, PIGZ, CH507-9B2.3, SPN, RASSF7, IMPDH1, BLTP2, PICK1, EXOC3, HAVCR2, TMC6, CTBP1, REEP4,
APOL4, NELFB, PGAP6, RASAL1, ITGAM, SMARCD2, MYZAP, PAQR4, AMDHD2, PTPA, RRS1, ADCK2, ALOX15, WIPI2, APH1A, TPRG1, PELI3, ZNF219, AP2A2, NISCH, ADORA3, SETD3, ULK3, ABHD12, MID2,
CLEC10A, TMEM86A, ADO, SCAMP2, ZFYVE19, ARPC4, PRPS1, CENPB, LDB1, GRK2, TGFBR3L, TPRG1L, NECAB3, AL513523.1, AL513523.2, KLHL22, TMT1A, KREMEN2, ZDHHC7, SPI1, TEX264, RNASE6, GPX3, SLC66A2, PRAG1,
CD1B, LZTS2, ENTPD6, CST3, C8orf82, FOXE3, KIFC2, CTDNEP1, PRADC1, IFFO1, MYO1F, TSKS, RASL10A, TLE5, CSNK1G2, CFL1, FAM20C, CHID1, AKAP5, CA5AP1, TK2, TFEB, TADA3, PNPLA6, ALDH16A1,
LYPLA2, RP11-136C24.3, SPINT1, PECAM1, UTF1, DCANP1, INPPL1, KIF1C, RBMS2, TOR4A, INKA2, ZBTB7B, RGS10, ACOT7, ZYX, TAX1BP3, RAP1A, DEF8, NIBAN2, TRAPPC12, LIMK1, SLC38A10, KLF16, RHO, VAMP8,
C14orf119, SNX1, KCNQ1, MICAL1, BRI3, GAS2L1, PIEZO1, CTDSP1, CDIPT, CALHM2, FGL2, DUXAP2, USF2, MFSD6, CREBL2, APMAP, DNMT1, TUBGCP2, ARRB2, PTPRO, RGS19, DGKZ, ACSF2, MGAT4B, STX10,
HPCAL1, ANKRD63, SMAD6, ARHGAP45, MRPL34, VEGFB, CTTNBP2, M1AP, ARRDC2, PLEC, ASB13, CIAO2A, GGTA1P, TPD52L2, DNAJC5, ENTREP1, A2M, CTDSPL, EIF3G, NCKIPSD, MDH1, MAN2A2, ACADS, FKBP8, SHB
